iModulon: RsmA iModulon
Species: Pseudomonas aeruginosa PAO1
Database: iModulonDB, dataset precise364
Regulator: RsmA
Function: 2-ketogluconate metabolism
Category: Carbon Source Utilization
Overlap with the known regulon: precision 78%, recall 47%
Method: independent component analysis of an RNA expression compendium
Expression variance explained: 0.65%

Member genes:
- PA1746: hypothetical protein [Function unknown]
- PA4128: 2,4-dihydroxyhept-2-ene-1,7-dioic acid aldolase [Carbohydrate transport and metabolism]
- PA4129: hypothetical protein [Function unknown]
- PA4130: sulfite/nitrite reductase [Energy production and conversion]
- PA4131: iron-sulfur protein [Energy production and conversion]
- PA4132: hypothetical protein [Transcription]
- PA4133: cbb3-type cytochrome C oxidase subunit I [Energy production and conversion]
- PA4134: hypothetical protein
- PA5383: hypothetical protein [Function unknown]
